Organism: Bos taurus
Source: Gene Ontology annotations
Aspect: molecular function
Evidence codes: IEA electronic annotation

Genes annotated directly (2):
- PLN (phospholamban): enables, IEA
- CALM2 (calmodulin 2): enables, IEA

Further genes annotated to more specific terms (22):
A0AAA9S9T4 CFTR COMMD1 CSN2 FKBP1A FKBP1B LAMP1 LOC783879 LYNX1 MCUB NEDD4 NEDD4L P00974 PACSIN3 PHPT1 SCN1B SCN3B SLC30A1 STOML3 TMC7 TNNI3 WNK4

GO term: transporter inhibitor activity
Binds to and stops, prevents, or reduces the activity of a transporter.
Identifier: GO:0141110
Parent terms: is a molecular function inhibitor activity; is a transporter regulator activity
Child terms with annotated genes: channel inhibitor activity (23)
